cytogamy
Candida parapsilosis CDC317, Gene Ontology annotations

A reproductive process in a single-celled organism in which the cytoplasm of two mating cells fuse, resulting in the formation of a single cell containing the combined cellular contents.

Identifier: GO:0000755
Parent terms: is a reproductive process in single-celled organism; is a cell-cell fusion; part of conjugation with cellular fusion
Child terms with annotated genes: mating projection actin fusion focus assembly (3); protein transport to mating projection actin fusion focus (1)
Aspect: biological process
Evidence codes: IEA electronic annotation

Genes annotated directly (1):
- PFY1 (profilin): acts upstream of or within, IEA

Further genes annotated to more specific terms (4):
CPAR2_104330 CPAR2_400520 CPAR2_803250 MYO2
